Aplasia of distal finger phalanx
Homo sapiens, Human Phenotype Ontology gene annotations

Identifier: HP:0009881
Synonyms: Absent distal finger phalanges; Absent distal finger phalanx; Absent distal phalanges of the hand; Absent outermost hand bone; Aplasia of outermost hand bone; Aplasia of the distal phalanges of the hand
Parent terms: is a Finger aplasia; is a Aplasia of the phalanges of the hand; is a Aplasia/Hypoplasia of the distal phalanges of the hand
Child terms with annotated genes: Aplasia of the distal phalanx of the 5th finger (2); Aplasia of the distal phalanx of the 3rd finger (1); Aplasia of the distal phalanx of the 2nd finger (2)

Genes with this phenotype in their diseases (9):
- TGFBR2 (transforming growth factor beta receptor 2): Loeys-Dietz syndrome 2 (OMIM:610168, occasional)
- VAC14 (VAC14 component of PIKFYVE complex): Yunis-Varon syndrome (ORPHA:3472, very frequent)
- LBR (lamin B receptor): Greenberg dysplasia (OMIM:215140, 1/1)
- FIG4 (FIG4 phosphoinositide 5-phosphatase): Yunis-Varon syndrome (ORPHA:3472, very frequent)
- CHUK (component of inhibitor of nuclear factor kappa B kinase complex): Bartsocas-Papas syndrome 2 (OMIM:619339, 1/1)
- KCNN3 (potassium calcium-activated channel subfamily N member 3): Zimmermann-Laband syndrome 3 (OMIM:618658)
- DOCK6 (dedicator of cytokinesis 6): Adams-Oliver syndrome 2 (OMIM:614219, 2/2)
- NOG (noggin): multiple synostoses syndrome 1 (OMIM:186500)
- SLC25A24 (solute carrier family 25 member 24): Fontaine progeroid syndrome (OMIM:612289)

Further genes annotated to more specific terms (3):
HOXA13, MAU2, NSDHL
